Gene set: BL2145 (TIFA)
Species: Homo sapiens
Database: Harmonizome dataset NURSA Protein Complexes
Set type: protein complex
Association: protein-protein complex associations by identification of protein in complex recovered using IP-MS
Measurement: protein complex by immuno-precipitation followed by mass spectrometry

Genes (69):
- ACTG2 (actin gamma 2, smooth muscle)
- API5 (apoptosis inhibitor 5)
- BAHCC1 (BAH domain and coiled-coil containing 1)
- C4B (complement C4B (Chido/Rodgers blood group))
- CALD1 (caldesmon 1)
- CBLC (Cbl proto-oncogene C)
- CD1E (CD1e molecule)
- CPD (carboxypeptidase D)
- DCD (dermcidin)
- DDX39A (DExD-box helicase 39A)
- DDX46 (DEAD-box helicase 46)
- DDX5 (DEAD-box helicase 5)
- DGKB (diacylglycerol kinase beta)
- DNAH5 (dynein axonemal heavy chain 5)
- EEF1A1 (eukaryotic translation elongation factor 1 alpha 1)
- EEF1A2 (eukaryotic translation elongation factor 1 alpha 2)
- EIF4A2 (eukaryotic translation initiation factor 4A2)
- FNDC11 (fibronectin type III domain containing 11)
- GTF2I (general transcription factor IIi)
- HCFC1 (host cell factor C1)
- HDAC2 (histone deacetylase 2)
- HLTF (helicase like transcription factor)
- HNRNPK (heterogeneous nuclear ribonucleoprotein K)
- HNRNPU (heterogeneous nuclear ribonucleoprotein U)
- HSP90AA1 (heat shock protein 90 alpha family class A member 1)
- HSP90AB1 (heat shock protein 90 alpha family class B member 1)
- HSPA1B (heat shock protein family A (Hsp70) member 1B)
- HSPA2 (heat shock protein family A (Hsp70) member 2)
- HSPA5 (heat shock protein family A (Hsp70) member 5)
- HSPA6 (heat shock protein family A (Hsp70) member 6)
- HSPA8 (heat shock protein family A (Hsp70) member 8)
- IWS1 (interacts with SUPT6H, CTD assembly factor 1)
- LOC100130283 (uncharacterized LOC100130283)
- MAD1L1 (mitotic arrest deficient 1 like 1)
- MATR3 (matrin 3)
- NDRG1 (N-myc downstream regulated 1)
- OR2A2 (olfactory receptor family 2 subfamily A member 2)
- PARP1 (poly(ADP-ribose) polymerase 1)
- PCBP1 (poly(rC) binding protein 1)
- PCBP2 (poly(rC) binding protein 2)
- PLEKHM2 (pleckstrin homology and RUN domain containing M2)
- POLR1C (RNA polymerase I and III subunit C)
- PTBP2 (polypyrimidine tract binding protein 2)
- RBBP7 (RB binding protein 7, chromatin remodeling factor)
- RFC2 (replication factor C subunit 2)
- RPL13 (ribosomal protein L13)
- RPRD2 (regulation of nuclear pre-mRNA domain containing 2)
- RUVBL2 (RuvB like AAA ATPase 2)
- SEC24A (SEC24 homolog A, COPII component)
- SEPTIN7 (septin 7)
- SEPTIN9 (septin 9)
- SLC25A18 (solute carrier family 25 member 18)
- SMTN (smoothelin)
- SPACA7 (sperm acrosome associated 7)
- STAT5B (signal transducer and activator of transcription 5B)
- SYNE1 (spectrin repeat containing nuclear envelope protein 1)
- THSD1 (thrombospondin type 1 domain containing 1)
- TLE3 (TLE family member 3, transcriptional corepressor)
- TRIM28 (tripartite motif containing 28)
- TRIP13 (thyroid hormone receptor interactor 13)
- TUBA3E (tubulin alpha 3e)
- TUBB (tubulin beta class I)
- TUBB2A (tubulin beta 2A class IIa)
- TUBB4B (tubulin beta 4B class IVb)
- TUBB6 (tubulin beta 6 class V)
- VAPA (VAMP associated protein A)
- VPS33B (VPS33B late endosome and lysosome associated)
- WRNIP1 (WRN helicase interacting protein 1)
- YWHAE (tyrosine 3-monooxygenase/tryptophan 5-monooxygenase activation protein epsilon)
